CSK (Homo sapiens): relations recorded in curated interaction databases

CSK interacts with ABI1 (IntAct) [PMID 20598684]; ACE2 (BioGRID) [PMID 36057605]; ADISSP (BioGRID) [PMID 35831314]; ADRB2 (HPRD) [PMID 11278940]; AIMP2 (BioGRID) [PMID 35546148]; AKT1 (BioGRID) [PMID 19262695, 26344197]; AKT2 (BioGRID) [PMID 26344197]; ARRB1 (BioGRID/HPRD) [PMID 10753943, 19262695]; ARRB2 (BioGRID) [PMID 19262695]; ATG16L1 (BioGRID) [PMID 30196744]; ATP1A1 (IntAct/BioGRID) [PMID 31980649]; AXL (BIND) [PMID 9178760]; BCAP31 (IntAct/BioGRID) [PMID 31980649]; CAD (IntAct/BioGRID) [PMID 31980649]; CAV1 (IntAct/BioGRID/HPRD) [PMID 11805080, 16678999, 24632723]; CBL (IntAct/BioGRID) [PMID 11149930, 19380743]; CD244 (IntAct) [PMID 24642916]; CD247 (BioGRID/HPRD) [PMID 8621646, 9172452]; CD3E (BioGRID) [PMID 8621646]; CD44 (HPRD) [PMID 11084024]; CDC37 (IntAct/BioGRID) [PMID 25036637, 31980649]; CDC45 (BioGRID) [PMID 14625311]; CDH5 (BIND/HPRD) [PMID 15861137]; CDK1 (IntAct) [PMID 24902122]; CEP152 (IntAct/BioGRID) [PMID 26638075].
CSK interacts with CFTR (IntAct) [PMID 36012204]; CGRRF1 (BioGRID) [PMID 32614325]; CIC (BioGRID) [PMID 29844126]; CLIC4 (BioGRID) [PMID 26344197, 35831314]; CLIC5 (IntAct) [PMID 16831863]; COPS5 (BioGRID) [PMID 31950832]; CREBBP (HPRD) [PMID 10801129]; CSNK2A2 (IntAct/BioGRID) [PMID 32707033]; CTNNA1 (IntAct/BioGRID) [PMID 31980649]; DAAM1 (IntAct) [PMID 16630611]; DAB2 (BioGRID/HPRD) [PMID 12473651]; DAG1 (BioGRID) [PMID 11724572]; DDIT4L (IntAct) [PMID 32296183]; DDR1 (IntAct) [PMID 22057045]; DDRGK1 (BioGRID) [PMID 32807901]; DEPTOR (BioGRID) [PMID 35216969]; DNAJA1 (IntAct/BioGRID) [PMID 31980649]; DNASE1L2 (BioGRID) [PMID 26186194]; DOK1 (HPRD) [PMID 9221755]; DOK2 (BioGRID) [PMID 15831486]; DOK3 (HPRD) [PMID 10733577]; DPP7 (IntAct/BioGRID) [PMID 31980649]; EGFR (BIND/IntAct/BioGRID) [PMID 16729043, 24658140, 24797263, 25402006, 31980649]; EIF4E (BioGRID) [PMID 26344197]; ELAVL1 (BioGRID) [PMID 19322201].
CSK interacts with ERBB2 (IntAct) [PMID 9461599]; ERBB3 (BIND/IntAct/BioGRID) [PMID 16729043]; ESR1 (IntAct) [PMID 11032808, 17921256]; EZR (IntAct) [PMID 15647376]; FASN (IntAct/BioGRID) [PMID 31980649]; FGR (HPRD) [PMID 7515063]; FHL2 (IntAct/BioGRID) [PMID 18255255]; FRK (IntAct/BioGRID) [PMID 23455922, 28514442, 33961781]; FYN (IntAct/BioGRID/HPRD) [PMID 7524477, 8262983]; G3BP1 (IntAct/BioGRID/HPRD) [PMID 15743820]; GJA1 (IntAct/HPRD) [PMID 11035005]; GRB2 (IntAct/BioGRID) [PMID 21706016, 31980649]; GRN (IntAct/BioGRID) [PMID 31980649]; GSN (HPRD) [PMID 10210201]; HCK (HPRD) [PMID 11976726]; HLA-A (IntAct) [PMID 34591642]; HNF4A (BIND) [PMID 14988562]; HNRNPK (IntAct/BioGRID/HPRD) [PMID 7516469, 12052863]; HSCB (IntAct/BioGRID) [PMID 28380382]; HSP90AA1 (IntAct/BioGRID) [PMID 31980649]; HSP90AB1 (IntAct/BioGRID) [PMID 31980649]; HSP90AB2P (IntAct/BioGRID) [PMID 31980649]; HSPA1A (BioGRID) [PMID 31980649]; HSPA1B (BioGRID) [PMID 31980649]; HSPA4 (IntAct/BioGRID) [PMID 31980649].
CSK interacts with HSPA5 (IntAct/BioGRID) [PMID 31980649]; HSPA6 (IntAct/BioGRID) [PMID 31980649]; HSPA7 (IntAct/BioGRID) [PMID 31980649]; HSPA8 (IntAct/BioGRID) [PMID 31980649]; HSPA9 (IntAct/BioGRID) [PMID 31980649]; HSPB1 (IntAct/BioGRID) [PMID 31980649]; HSPH1 (IntAct/BioGRID) [PMID 31980649]; ID3 (IntAct/BioGRID) [PMID 18255255]; IGF1R (BIND/IntAct/BioGRID/HPRD) [PMID 10026153]; ILKAP (BioGRID) [PMID 26344197]; INSR (BIND/BioGRID/HPRD) [PMID 10026153]; JUN (BioGRID) [PMID 16740711, 19818398]; KANK4 (IntAct/BioGRID) [PMID 32296183]; KHDRBS1 (IntAct/BioGRID) [PMID 7512694, 7516469]; LAIR1 (IntAct/HPRD) [PMID 16380958]; LCK (IntAct/BioGRID/HPRD) [PMID 12485116, 31980649]; LCP2 (IntAct) [PMID 15929943]; LILRB1 (IntAct) [PMID 15474475]; LRP1 (IntAct) [PMID 21968187]; LYN (HPRD) [PMID 8612628]; MAPK15 (HPRD) [PMID 11875070]; MAST1 (IntAct/BioGRID) [PMID 32707033]; MATK (IntAct/BioGRID) [PMID 28514442, 33961781]; MCM2 (BioGRID) [PMID 25963833]; MINDY3 (BioGRID) [PMID 26186194].
CSK interacts with NCOR2 (BioGRID) [PMID 36736316]; NPM1 (BioGRID) [PMID 34079125]; PAG1 (IntAct/BioGRID/HPRD) [PMID 10790433, 12665526, 18070987, 21746865, 28514442, 31125786 and 3 more]; PARD3 (IntAct) [PMID 17053785]; PC (BioGRID) [PMID 35831314]; PDCD6 (BioGRID) [PMID 26344197]; PDIA5 (BioGRID) [PMID 36736316]; PDPK1 (IntAct/BioGRID) [PMID 25814554]; PEAK1 (BioGRID) [PMID 35271311]; PECAM1 (BioGRID/HPRD) [PMID 9624175]; PIAS1 (BioGRID) [PMID 31125786]; PIAS3 (BioGRID) [PMID 31125786]; PIAS4 (BioGRID) [PMID 31125786]; PLD2 (HPRD) [PMID 12697812]; PLEKHA4 (BioGRID) [PMID 31091453]; PLXNA2 (IntAct) [PMID 12372285]; POC5 (IntAct) [PMID 35709258]; PRAG1 (IntAct/BioGRID) [PMID 27116701, 31980649]; PRKAB2 (IntAct/BioGRID) [PMID 32707033]; PRKACA (HPRD) [PMID 11181701]; PRKN (BioGRID) [PMID 35256949, 35509820]; PSMD14 (BioGRID) [PMID 30745168]; PSMD9 (BioGRID) [PMID 26344197]; PTK2 (BioGRID/HPRD) [PMID 7529872]; PTPN12 (IntAct/BioGRID/HPRD) [PMID 11158295, 27880917, 28675297].
CSK interacts with PTPN18 (HPRD) [PMID 11158295]; PTPN22 (IntAct/BioGRID/HPRD) [PMID 9582365, 27432908, 27880917]; PTPRA (IntAct) [PMID 10698938, 11923305]; PTPRB (IntAct) [PMID 19167335]; PTPRC (IntAct) [PMID 7507203, 19167335]; PTPRG (IntAct) [PMID 19167335]; PTPRJ (IntAct) [PMID 19167335]; PTPRK (IntAct) [PMID 19167335]; PTPRO (IntAct) [PMID 19167335]; PTPRZ1 (IntAct) [PMID 19167335]; PURA (BioGRID) [PMID 36736316]; PXN (IntAct/BioGRID/HPRD) [PMID 7529872, 14665621, 31980649, 36736316]; RAD50 (BioGRID) [PMID 35271311]; RALB (IntAct/BioGRID) [PMID 31980649]; RARA (BioGRID) [PMID 34079125]; RASA1 (BioGRID/HPRD) [PMID 7544435]; RGS16 (BIND/BioGRID/HPRD) [PMID 12588871]; RIGI (BioGRID) [PMID 32513696]; RIN3 (BioGRID) [PMID 32552912]; RNF144A (BioGRID) [PMID 29212245]; RRBP1 (BioGRID) [PMID 36736316]; SCARB1 (IntAct) [PMID 14570588]; SCIMP (IntAct) [PMID 21930792]; SDC3 (BioGRID/HPRD) [PMID 9553134]; SERPINB4 (IntAct/BioGRID) [PMID 32707033].
CSK interacts with SHC1 (IntAct/BioGRID/HPRD) [PMID 7516469, 12048194, 19380743]; SIT1 (HPRD) [PMID 11433379]; SLC25A3 (IntAct/BioGRID) [PMID 31980649]; SLC25A5 (IntAct/BioGRID) [PMID 31980649]; SNCA (BioGRID) [PMID 36634849]; SNW1 (IntAct/BioGRID) [PMID 20467437]; SRC (IntAct/BioGRID/HPRD) [PMID 7513429, 12387813, 17525734, 21746865]; SRCIN1 (IntAct/BioGRID) [PMID 17525734, 23383002]; STIP1 (IntAct/BioGRID) [PMID 31980649]; STK16 (IntAct/BioGRID) [PMID 32707033]; TGFB1I1 (BioGRID) [PMID 9858471]; TIPARP (BioGRID) [PMID 35439318]; TJP1 (IntAct/BioGRID) [PMID 31980649]; TJP2 (IntAct/BioGRID) [PMID 31980649]; TLR3 (HPRD) [PMID 16858407]; TMEM161A (IntAct/BioGRID) [PMID 31980649]; TMSB10 (IntAct/BioGRID) [PMID 31980649]; TNK2 (BioGRID) [PMID 28739485]; TNRC6B (BioGRID) [PMID 24778252]; TNS1 (IntAct/BioGRID) [PMID 27880917, 36736316]; TNS2 (IntAct/BioGRID) [PMID 23455922, 27432908, 27880917, 28330616, 28675297, 32707033]; TNS3 (IntAct/BioGRID) [PMID 31980649, 32707033, 35271311, 36736316]; TRAF6 (BioGRID) [PMID 36346305]; TRIM67 (BioGRID) [PMID 36215168]; TUBA1B (IntAct/BioGRID) [PMID 31980649].
CSK interacts with UBASH3A (BioGRID) [PMID 36736316]; UBASH3B (IntAct/BioGRID) [PMID 19380743, 36736316]; UBE2I (BioGRID) [PMID 31125786]; USP7 (IntAct/BioGRID) [PMID 31980649]; VCP (BioGRID) [PMID 23383273]; YWHAB (IntAct/BioGRID) [PMID 31980649]; YWHAE (IntAct/BioGRID) [PMID 31980649]; YWHAG (IntAct/BioGRID) [PMID 31980649]; YWHAZ (IntAct/BioGRID) [PMID 31980649]; ZAP70 (BioGRID) [PMID 8621646]; ZNF212 (IntAct/BioGRID) [PMID 18255255].